ENKUR (Homo sapiens): relations recorded in curated interaction databases

ENKUR interacts with APBB2 (IntAct) [PMID 32814053]; ATXN1 (IntAct) [PMID 32814053]; CFAP45 (IntAct/BioGRID) [PMID 32296183]; CTNNB1 (BioGRID) [PMID 35114328, 35296779, 35414777]; DCTN1 (IntAct) [PMID 32814053]; FBXW7 (BioGRID) [PMID 36448053]; HTRA2 (IntAct) [PMID 32814053]; HTT (IntAct) [PMID 32814053]; LRRK1 (BioGRID) [PMID 29513927]; LRRK2 (IntAct/BioGRID) [PMID 24510904]; MYH9 (BioGRID) [PMID 35114328, 35296779, 35414777, 36448053]; OPA1 (IntAct/BioGRID) [PMID 30021884]; PIK3R1 (BioGRID) [PMID 15385169]; PIK3R2 (BioGRID) [PMID 15385169]; PRKN (IntAct) [PMID 32814053]; PRPH (IntAct) [PMID 32814053]; SNCA (IntAct) [PMID 32814053]; SOD1 (IntAct) [PMID 32814053]; TARDBP (IntAct) [PMID 32814053]; TRPC1 (BioGRID) [PMID 15385169]; TRPC5 (BioGRID) [PMID 15385169]; UCHL1 (IntAct) [PMID 32814053].